Organism: Canis lupus familiaris
Source: Gene Ontology annotations
Aspect: biological process
Evidence codes: IEA electronic annotation

Genes annotated directly (3):
- HCN4 (hyperpolarization activated cyclic nucleotide gated potassium channel 4): involved in, IEA
- SCN3B (sodium voltage-gated channel beta subunit 3): involved in, IEA
- SCN5A (sodium voltage-gated channel alpha subunit 5): involved in, IEA

Further genes annotated to more specific terms (2):
- KCNA5 (potassium voltage-gated channel subfamily A member 5)
- CACNA1D (calcium voltage-gated channel subunit alpha1 D)

GO term: SA node cell action potential
An action potential that occurs in a sinoatrial node cardiac muscle cell.
Identifier: GO:0086015
Synonyms: SA node cardiac muscle cell action potential; SAN cardiac muscle cell action potential; sinoatrial node cardiac muscle cell action potential
Parent terms: is a cardiac muscle cell action potential; part of SA node cell to atrial cardiac muscle cell signaling
Child terms with annotated genes: membrane depolarization during SA node cell action potential (3); membrane repolarization during SA node cell action potential (1)
